Organism: Gallus gallus
Source: Gene Ontology annotations
Aspect: biological process
Evidence codes: IBA biological aspect of ancestor; IEA electronic annotation; ISS sequence or structural similarity

Genes annotated directly (5):
- APOA4 (apolipoprotein A4): involved in, IEA
- CETP (cholesteryl ester transfer protein): involved in, IBA; IEA; ISS
- LCAT (lecithin-cholesterol acyltransferase): involved in, IEA
- LIPC (lipase C, hepatic type): involved in, IEA
- LPL (lipoprotein lipase): involved in, IBA; IEA

GO term: very-low-density lipoprotein particle remodeling
The acquisition, loss or modification of a protein or lipid within a very-low-density lipoprotein particle, including the hydrolysis of triglyceride by hepatic lipase or lipoprotein lipase and the subsequent loss of free fatty acid.
Identifier: GO:0034372
Synonyms: VDL remodeling; VDL remodelling; very-low-density lipoprotein particle remodelling
Parent terms: is a triglyceride-rich lipoprotein particle remodeling
